GTEx eQTL 2025
Organism: Homo sapiens
Source: Harmonizome
Significance values for all gene-SNP pairs testing likelihood that SNP affects gene expression

## chr4_1739258_A_C_b38
SNP on Chromosome 4 (Genotype Tissue Expression, rs10022431)
Genes: TMEM129

## chr2_171523733_T_TCA_b38
SNP on Chromosome 2 (Genotype Tissue Expression, rs10690489)
Genes: CYBRD1

## chr19_456358_G_C_b38
SNP on Chromosome 19 (Genotype Tissue Expression, rs112452922)
Genes: SHC2

## chr3_58410164_C_G_b38
SNP on Chromosome 3 (Genotype Tissue Expression, rs4681851)
Genes: PXK

## chr7_64981173_T_C_b38
SNP on Chromosome 7 (Genotype Tissue Expression, rs1540833)
Genes: ERV3-1

## chrX_7124840_C_T_b38
SNP on Chromosome X (Genotype Tissue Expression, rs12388579)
Genes: PUDP

## chr4_4290098_C_T_b38
SNP on Chromosome 4 (Genotype Tissue Expression, rs1048899)
Genes: LYAR

## chr7_43663236_T_C_b38
SNP on Chromosome 7 (Genotype Tissue Expression, rs7807243)
Genes: COA1

## chr4_3510836_C_T_b38
SNP on Chromosome 4 (Genotype Tissue Expression, rs1794423)
Genes: LRPAP1

## chr7_100324770_T_C_b38
SNP on Chromosome 7 (Genotype Tissue Expression, rs112659704)
Genes: PILRA, PILRB

## chrX_46718211_T_C_b38
SNP on Chromosome X (Genotype Tissue Expression, rs4607750)
Genes: SLC9A7

## chr7_130294379_T_C_b38
SNP on Chromosome 7 (Genotype Tissue Expression, rs3807344)
Genes: CPA4

## chr1_89015900_C_T_b38
SNP on Chromosome 1 (Genotype Tissue Expression, rs12121223)
Genes: BCL11B

## chr1_64836730_C_A_b38
SNP on Chromosome 1 (Genotype Tissue Expression, rs2780816)
Genes: JAK1

## chr9_6610326_C_T_b38
SNP on Chromosome 9 (Genotype Tissue Expression, rs35374927)
Genes: GLDC

## chr4_112181593_A_G_b38
SNP on Chromosome 4 (Genotype Tissue Expression, rs28599866)
Genes: FAM241A

## chr20_5080372_C_T_b38
SNP on Chromosome 20 (Genotype Tissue Expression, rs6084987)
Genes: TMEM230

## chr5_79071641_C_G_b38
SNP on Chromosome 5 (Genotype Tissue Expression, rs485851)
Genes: BHMT2, DMGDH

## chr12_24898331_G_T_b38
SNP on Chromosome 12 (Genotype Tissue Expression, rs16928173)
Genes: BCAT1

## chr2_102428560_A_G_b38
SNP on Chromosome 2 (Genotype Tissue Expression, rs11694658)
Genes: IL18RAP

## chr6_32602302_C_T_b38
SNP on Chromosome 6 (Genotype Tissue Expression, rs623327)
Genes: HLA-DRB1

## chr7_2309835_T_C_b38
SNP on Chromosome 7 (Genotype Tissue Expression, rs10479970)
Genes: SNX8

## chr1_74207657_C_T_b38
SNP on Chromosome 1 (Genotype Tissue Expression, rs520806)
Genes: LRRIQ3, FPGT

## chr2_238728215_T_C_b38
SNP on Chromosome 2 (Genotype Tissue Expression, rs7580245)
Genes: TWIST2

## chr6_56976474_C_T_b38
SNP on Chromosome 6 (Genotype Tissue Expression, rs13207800)
Genes: BEND6

## chr2_189691950_C_T_b38
SNP on Chromosome 2 (Genotype Tissue Expression, rs10931431)
Genes: ORMDL1

## chr11_6204885_T_C_b38
SNP on Chromosome 11 (Genotype Tissue Expression, rs11040803)
Genes: FHIP1B

## chr5_80648285_T_C_b38
SNP on Chromosome 5 (Genotype Tissue Expression, rs865645)
Genes: DHFR

## chr5_76781099_C_T_b38
SNP on Chromosome 5 (Genotype Tissue Expression, rs2562514)
Genes: F2RL1

## chr2_126899285_C_T_b38
SNP on Chromosome 2 (Genotype Tissue Expression, rs61730220)
Genes: TEX51

